Enlarged vestibular aqueduct syndrome
Homo sapiens, Enrichr library Rare Diseases GeneRIF Gene Lists

Set type: genes associated with a disease
Resource: https://www.ncbi.nlm.nih.gov/gene/about-generif

Genes (11):
GJB3 FOXI1 TFAP2A HSPA4 GJB2 KCNJ10 MT-TS1 SLC26A4 NR4A2 GJB6 DNAJC14
